NIK-->noncanonical NF-kB signaling
Homo sapiens, miEAA, miRPathDB Reactome mature

microRNAs (10):
hsa-miR-653-5p, hsa-miR-615-3p, hsa-miR-651-3p, hsa-miR-331-3p, hsa-miR-488-3p, hsa-miR-92a-3p, hsa-miR-186-5p, hsa-miR-100-5p, hsa-miR-493-3p, hsa-miR-324-5p
